Organism: Gallus gallus
Source: Gene Ontology annotations
Aspect: biological process
Evidence codes: IBA biological aspect of ancestor; IEA electronic annotation

Genes annotated directly (4):
- MAIP1 (matrix AAA peptidase interacting protein 1): involved in, IEA
- MICU1 (mitochondrial calcium uptake 1): involved in, IEA
- SMDT1 (single-pass membrane protein with aspartate rich tail 1): involved in, IEA; IBA
- AFG3L2 (AFG3 like matrix AAA peptidase subunit 2): involved in, IEA

Genes annotated directly: involved in, IBA; IEA (4):
- MCU (mitochondrial calcium uniporter)
- MCUR1 (mitochondrial calcium uniporter regulator 1)
- MICU2 (mitochondrial calcium uptake 2)
- MICU3 (mitochondrial calcium uptake family member 3)

GO term: calcium import into the mitochondrion
A process in which a calcium ion (Ca2+) is transported from the cytosol into the mitochondrial matrix.
Identifier: GO:0036444
Synonyms: calcium ion transmembrane import into mitochondrion; mitochondrial calcium uptake
Parent terms: is a mitochondrial calcium ion transmembrane transport
